ABetaL34V amyloidosis
Homo sapiens, GenCC gene-disease validity submissions

Identifier: MONDO:0017945

Genes (1):
- APP (amyloid beta precursor protein): supportive (autosomal dominant, Orphanet) PMID:16178030
